Gene list: Pancreas Female 20-29
Species: Homo sapiens
Database: Enrichr library GTEx Tissues V8 2023
Set type: genes expressed above or below average in a tissue or tissue sample
Resource: https://gtexportal.org/home/

Up-regulated or higher (100):
AMY1A AMY1B AMY1C AMY2A AMY2B AQP12A AQP12B AQP8 ARL5C BHLHA15 CEACAM16 CEL CELA2A CELA2B CELA3A CELA3B CFTR CLDN10 CLPS CLPSL2 CPA1 CPA2 CPB1 CTRB1 CTRB2
CTRC CTRL CUZD1 EPB41L4B ERICH5 ERO1B ERP27 FAM3B FBXW12 FKBP11 G6PC2 GATM GCG GLP1R GNMT GP2 GPHA2 GPR119 GRPR GUCA1C HOMER2 IAPP IL22RA1 INS KCNK16
KIRREL2 KLK1 LENG9 LGALS2 LHFPL5 MNX1 NPHS1 NR5A2 ONECUT1 OR10G4 OR4D5 OR6M1 OR8D4 P4HB PDCD4 PDIA2 PDX1 PGGHG PKHD1 PLA2G1B PNLIP PNLIPRP1 PNLIPRP2 PRDX4 PRSS1
PRSS2 PRSS3 PTF1A RBPJL REG1A REG1B RRBP1 SCTR SEL1L SERPINA4 SERPINI2 SLC16A12 SLC30A2 SLC30A8 SLC38A5 SLC39A5 SLC43A1 SLC4A4 SPINK1 SPSB4 SYCN TECPR1 TMED6 TPST2 TRPV6
